Organism: Homo sapiens
Source: Gene Ontology annotations
Aspect: biological process
Evidence codes: IDA direct assay; IEA electronic annotation; IEP expression pattern; IMP mutant phenotype; ISS sequence or structural similarity; NAS non-traceable author statement

Genes annotated directly (56):
- ADAMTS12 (ADAM metallopeptidase with thrombospondin type 1 motif 12): involved in, IMP PMID:18485748; IEA
- ADAMTS7 (ADAM metallopeptidase with thrombospondin type 1 motif 7): involved in, IMP PMID:18485748; IEA
- ANKRD1 (ankyrin repeat domain 1): involved in, IDA PMID:7730328
- BAG4 (BAG cochaperone 4): involved in, IDA PMID:21712384
- BRCA1 (BRCA1 DNA repair associated): involved in, IMP (occurs in endothelial cell of umbilical vein) PMID:23415688
- CACTIN (cactin, spliceosome C complex subunit): involved in, IDA PMID:20829348
- CCL2 (C-C motif chemokine ligand 2): involved in, IEP (occurs in glomerular mesangial cell) PMID:9407497; ISS
- CCL3 (C-C motif chemokine ligand 3): involved in, IEP (occurs in glomerular mesangial cell) PMID:9407497
- CCL5 (C-C motif chemokine ligand 5): involved in, IEP (occurs in glomerular mesangial cell) PMID:9407497
- CD58 (CD58 molecule): involved in, IDA (has input TNF) PMID:19109405
- CHUK (component of inhibitor of nuclear factor kappa B kinase complex): involved in, IDA PMID:23091055
- CIB1 (calcium and integrin binding 1): involved in, IMP PMID:19854831
- CRHBP (corticotropin releasing hormone binding protein): involved in, IDA PMID:15345745
- CRIPTO (cripto, EGF-CFC family member): involved in, IDA PMID:17720976
- CXCL8 (C-X-C motif chemokine ligand 8): involved in, IEP (occurs in glomerular mesangial cell) PMID:9407497
- DAB2IP (DAB2 interacting protein): involved in, IDA PMID:12813029; IDA PMID:15310755; IDA PMID:17389591; IEA
- ERBIN (erbb2 interacting protein): involved in, IMP (occurs in monocyte; causally upstream of positive regulation of gene expression) PMID:16203728
- FCAR (Fc alpha receptor): involved in, IDA PMID:25339672
- GATA3 (GATA binding protein 3): involved in, IEP PMID:19674970
- GBA1 (glucosylceramidase beta 1): involved in, IMP PMID:19279008
- GBP1 (guanylate binding protein 1): involved in, IEP PMID:17266443
- GBP2 (guanylate binding protein 2): involved in, IEP PMID:17266443
- GBP3 (guanylate binding protein 3): involved in, IEP PMID:17266443
- GPER1 (G protein-coupled estrogen receptor 1): involved in, IDA PMID:23285008
- GSDME (gasdermin E): involved in, IDA PMID:28459430
- HAS2 (hyaluronan synthase 2): involved in, IEP PMID:20522558
- HMHB1 (histocompatibility minor HB-1): involved in, IDA PMID:8992968
- HYAL1 (hyaluronidase 1): involved in, IEP (occurs in bronchial epithelial cell) PMID:18390475
- HYAL2 (hyaluronidase 2): involved in, IEP (occurs in bronchial epithelial cell) PMID:18390475
- HYAL3 (hyaluronidase 3): involved in, IEP (occurs in bronchial epithelial cell) PMID:18390475
- IKBKB (inhibitor of nuclear factor kappa B kinase subunit beta): involved in, IDA PMID:23091055
- INPP5K (inositol polyphosphate-5-phosphatase K): involved in, IDA PMID:21712384
- MIR20B (microRNA 20b): involved in, IDA (occurs in microvascular endothelial cell) PMID:28595801
- MIR30C2 (microRNA 30c-2): involved in, IDA PMID:25732226
- MIR31 (microRNA 31): involved in, IDA PMID:19949084
- MIR766 (microRNA 766): involved in, IDA PMID:30769772
- NFE2L2 (NFE2 like bZIP transcription factor 2): involved in, IMP PMID:18202225; IEA
- NKX3-1 (NK3 homeobox 1): involved in, IEP PMID:18757402
- NPNT (nephronectin): involved in, ISS PMID:15754038
- PID1 (phosphotyrosine interaction domain containing 1): involved in, NAS PMID:20140872; ISS; IEA
- PYCARD (PYD and CARD domain containing): involved in, IDA PMID:12486103
- RELA (RELA proto-oncogene, NF-kB subunit): involved in, IDA PMID:18073330; IDA PMID:23091055
- RIPK1 (receptor interacting serine/threonine kinase 1): involved in, IDA PMID:17389591; IEA
- SFRP1 (secreted frizzled related protein 1): involved in, IDA PMID:9391078
- SIRT1 (sirtuin 1): involved in, IDA PMID:15152190
- SMPD4 (sphingomyelin phosphodiesterase 4): involved in, IDA PMID:16517606
- TANK (TRAF family member associated NFKB activator): involved in, IMP PMID:25861989
- TNFRSF21 (TNF receptor superfamily member 21): involved in, IDA PMID:19654028
- TRADD (TNFRSF1A associated via death domain): involved in, IMP PMID:25732226
- YBX3 (Y-box binding protein 3): involved in, IMP (occurs in intestinal epithelial cell; occurs in corneal epithelial cell) PMID:22711822
- ZC3H12A (zinc finger CCCH-type containing 12A): involved in, IDA PMID:19909337
- ZFAND6 (zinc finger AN1-type containing 6): involved in, IMP PMID:21810480
- ZFP36 (ZFP36 zinc finger CCCH-type): involved in, IDA PMID:20166898; IEA
- ZFP36L1 (ZFP36 like 1 zinc finger CCCH-type): involved in, IDA PMID:20166898; IEA
- ZFP36L2 (ZFP36 like 2 zinc finger CCCH-type): involved in, IDA PMID:20166898; IEA
- ZNF268 (zinc finger protein 268): involved in, IDA PMID:23091055

Genes annotated directly: involved in, ISS (4):
- ACOD1 (aconitate decarboxylase 1)
- ARHGEF2 (Rho/Rac guanine nucleotide exchange factor 2)
- CHI3L1 (chitinase 3 like 1)
- MIR181B1 (microRNA 181b-1)

Genes annotated directly: involved in, IEA (25):
- ADAMTS13 (ADAM metallopeptidase with thrombospondin type 1 motif 13)
- AKAP12 (A-kinase anchoring protein 12)
- ASS1 (argininosuccinate synthase 1)
- CALCA (calcitonin related polypeptide alpha)
- CAMP (cathelicidin antimicrobial peptide)
- CFL1 (cofilin 1)
- CLDN1 (claudin 1)
- COL1A1 (collagen type I alpha 1 chain)
- CYBA (cytochrome b-245 alpha chain)
- EDN1 (endothelin 1)
- FOS (Fos proto-oncogene, AP-1 transcription factor subunit)
- FOXP1 (forkhead box P1)
- HES1 (hes family bHLH transcription factor 1)
- IL18BP (interleukin 18 binding protein)
- KAT2A (lysine acetyltransferase 2A)
- KLF2 (KLF transcription factor 2)
- LCN2 (lipocalin 2)
- MAP3K7 (mitogen-activated protein kinase kinase kinase 7)
- NFKB1 (nuclear factor kappa B subunit 1)
- PCK2 (phosphoenolpyruvate carboxykinase 2, mitochondrial)
- POSTN (periostin)
- PRPF8 (pre-mRNA processing factor 8)
- SNRNP70 (small nuclear ribonucleoprotein U1 subunit 70)
- THBS1 (thrombospondin 1)
- VCAM1 (vascular cell adhesion molecule 1)

Genes annotated directly: involved in, ISS; IEA (4):
- NR1D1 (nuclear receptor subfamily 1 group D member 1)
- OCSTAMP (osteoclast stimulatory transmembrane protein)
- ASAH1 (N-acylsphingosine amidohydrolase 1)
- DCSTAMP (dendrocyte expressed seven transmembrane protein)

Complexes and other annotated entities (1):
- microRNA miR-17: involved in, IDA PMID:19949084

Further genes annotated to more specific terms (47):
- ACTN4 (actinin alpha 4)
- AIM2 (absent in melanoma 2)
- BIRC2 (baculoviral IAP repeat containing 2)
- BIRC3 (baculoviral IAP repeat containing 3)
- CARD14 (caspase recruitment domain family member 14)
- CD70 (CD70 molecule)
- COMMD7 (COMM domain containing 7)
- EDA2R (ectodysplasin A2 receptor)
- EIF5A (eukaryotic translation initiation factor 5A)
- FAS (Fas cell surface death receptor)
- FOXO3 (forkhead box O3)
- ILK (integrin linked kinase)
- JAK2 (Janus kinase 2)
- LIMS1 (LIM zinc finger domain containing 1)
- MIR34A (microRNA 34a)
- NFKBIA (NFKB inhibitor alpha)
- NR2C2 (nuclear receptor subfamily 2 group C member 2)
- NSMAF (neutral sphingomyelinase activation associated factor)
- PLVAP (plasmalemma vesicle associated protein)
- PTK2B (protein tyrosine kinase 2 beta)
- RRAGA (Ras related GTP binding A)
- ST18 (ST18 C2H2C-type zinc finger transcription factor)
- STAT1 (signal transducer and activator of transcription 1)
- TIFA (TRAF interacting protein with forkhead associated domain)
- TMSB4X (thymosin beta 4 X-linked)
- TNF
- TNFRSF11A (TNF receptor superfamily member 11a)
- TNFRSF13C (TNF receptor superfamily member 13C)
- TNFRSF14 (TNF receptor superfamily member 14)
- TNFRSF17 (TNF receptor superfamily member 17)
- TNFRSF18 (TNF receptor superfamily member 18)
- TNFRSF19 (TNF receptor superfamily member 19)
- TNFRSF1A (TNF receptor superfamily member 1A)
- TNFRSF1B (TNF receptor superfamily member 1B)
- TNFRSF25 (TNF receptor superfamily member 25)
- TNFRSF4 (TNF receptor superfamily member 4)
- TNFSF11 (TNF superfamily member 11)
- TNFSF13B (TNF superfamily member 13b)
- TNFSF18 (TNF superfamily member 18)
- TP53 (tumor protein p53)
- TRAF1 (TNF receptor associated factor 1)
- TRAF2 (TNF receptor associated factor 2)
- TRAF3 (TNF receptor associated factor 3)
- TRAF3IP2 (TRAF3 interacting protein 2)
- TRAF5 (TNF receptor associated factor 5)
- TRAF6 (TNF receptor associated factor 6)
- TXNDC17 (thioredoxin domain containing 17)

GO term: cellular response to tumor necrosis factor
Any process that results in a change in state or activity of a cell (in terms of movement, secretion, enzyme production, gene expression, etc.) as a result of a tumor necrosis factor stimulus.
Identifier: GO:0071356
Synonyms: cellular response to TNF
Parent terms: is a response to tumor necrosis factor; is a cellular response to cytokine stimulus
Child terms with annotated genes: tumor necrosis factor-mediated signaling pathway (55)
